C10orf10
Homo sapiens, miEAA, NPInter mature

microRNAs (7):
- hsa-miR-134-5p
- hsa-miR-149-3p
- hsa-miR-2355-5p
- hsa-miR-3150a-3p
- hsa-miR-338-3p
- hsa-miR-608
- hsa-miR-617
